Organism: Homo sapiens
Source: Gene Ontology annotations
Aspect: biological process
Evidence codes: IEA electronic annotation

Genes annotated directly (1):
- RAPSN (receptor associated protein of the synapse): involved in, IEA

Further genes annotated to more specific terms (5):
APOE, GIT1, PPFIA1, SSH1, ZDHHC2

GO term: regulation of postsynaptic membrane organization
Any process that modulates the frequency, rate or extent of postsynaptic membrane organization.
Identifier: GO:1901626
Synonyms: regulation of post-synaptic membrane organization; regulation of postsynaptic membrane organisation
Parent terms: is a regulation of cellular component organization
Regulates: regulates postsynaptic membrane organization
Child terms with annotated genes: negative regulation of postsynaptic membrane organization (1); positive regulation of postsynaptic membrane organization (4)
